microRNA set: positive regulation of transcription involved in G2/M transition of mitotic cell cycle (GO:0090282)
Species: Homo sapiens
Database: miEAA, GO Annotations indirect mature

microRNAs (9):
- hsa-miR-5008-5p
- hsa-miR-552-3p
- hsa-miR-6769a-5p
- hsa-miR-6748-5p
- hsa-miR-6768-5p
- hsa-miR-19b-3p
- hsa-miR-6769b-5p
- hsa-miR-335-5p
- hsa-miR-4695-5p
